Gene set: PMC9174458-Table 4.xls-CSvB Only Up 282-Unnamed 2
Species: Homo sapiens
Database: Enrichr library Rummagene signatures
Study: PMC9174458
Set type: gene sets mined from supplementary tables of open-access papers
Resource: https://rummagene.com/

Labelled up (157):
ACIN1 ACTR10 AKT1S1 ALDH1A3 ALOX12B API5 APLP1 ATOSB BAMBI BAP1 BCCIP BHLHA15 BNIP3 BTBD2 CC2D1A CCL1 CCR6 CCR7 CDKN1B CEP55 CHCHD4 CHID1 CHMP2A CLDN15 CLDN6
DDA1 DDX39A DNAAF1 DNAJA4 DNASE1L1 DPH2 DYRK2 EED EEF2 EIF1AD EIF3F ELOVL4 EXOSC1 FABP3 FAM43A FAM53C FFAR2 FOXL3 GFAP GNAT2 GPSM3 GRK6 GSDMA HES1 HMGN3
HSP90B1 HSP90B2P HSPE1 HYPK ID1 IER5L IKBIP ITGA4 JADE2 KPNA2 KRT1 KRT10 LAMP1 LRRC18 LURAP1L MAP4K1 MBD2 MBOAT7 MCOLN1 MFNG MFSD12 MIDN MMP23B MRPL17 MRPS26
MT-ATP8 MTMR11 NCBP2 NCBP2L NECAP2 NEU4 NIT2 NME9 NOL6 NQO1 NR1H2 OLFML2A PCBP4 PDCD5 PERCC1 PIH1D1 PIMREG PLP2 PNISR POLRMT PPP1R3D PRPF39 PRPF4 PRPF6 PTOV1
PTPRCAP R3HDM4 RAB25 RCSD1 REG4 RND3 RNF40 S1PR1 SDR16C5 SDR39U1 SERTAD2 SF3B2 SH3BP5L SHARPIN SLC25A19 SLC2A4 SLC35G1 SLK SMPD1 SNRNP48 SNRNP70 SPATA2L SPESP1 SPI1 SRRM2
STAP2 STAR SUGP1 SYP SYSRN TAGAP TBXA2R TELO2 TGDS THG1L TM2D2 TP53INP1 TRADD TRIB1 TRIP10 TRIR TRMT1 TXNDC11 ULK3 UPK2 USH1G USP38 VTI1B WDR24 WDR4
ZBTB12 ZBTB37 ZCCHC9 ZNF467 ZNF579 ZNF639 ZRANB2
